# TG(24:1(15Z)/20:2n6/22:5(4Z,7Z,10Z,13Z,16Z))

Organism: Homo sapiens
Source: Harmonizome dataset HMDB Metabolites of Enzymes
Set type: metabolite
Association: protein-metabolite associations by manual literature curation
Measurement: association by literature curation

Genes (34):
- MTTP (microsomal triglyceride transfer protein)
- PNPLA4 (patatin like domain 4, phospholipase and triacylglycerol lipase)
- SLC27A1 (solute carrier family 27 member 1)
- MOGAT2 (monoacylglycerol O-acyltransferase 2)
- CEL (carboxyl ester lipase)
- PLB1 (phospholipase B1)
- APOA4 (apolipoprotein A4)
- PNPLA3 (patatin like domain 3, 1-acylglycerol-3-phosphate O-acyltransferase)
- PNLIP (pancreatic lipase)
- PNLIPRP1 (pancreatic lipase related protein 1)
- CPT1B (carnitine palmitoyltransferase 1B)
- LIPE (lipase E, hormone sensitive type)
- CETP (cholesteryl ester transfer protein)
- CPT1A (carnitine palmitoyltransferase 1A)
- P4HB (prolyl 4-hydroxylase subunit beta)
- DGAT2 (diacylglycerol O-acyltransferase 2)
- LIPF (lipase F, gastric type)
- PNLIPRP2 (pancreatic lipase related protein 2 (gene/pseudogene))
- MOGAT1 (monoacylglycerol O-acyltransferase 1)
- DGAT1 (diacylglycerol O-acyltransferase 1)
- LIPG (lipase G, endothelial type)
- APOC3 (apolipoprotein C3)
- MGLL (monoglyceride lipase)
- APOE (apolipoprotein E)
- LIPA (lipase A, lysosomal acid type)
- CD36 (CD36 molecule (CD36 blood group))
- APOA5 (apolipoprotein A5)
- LPL (lipoprotein lipase)
- CPT2 (carnitine palmitoyltransferase 2)
- LIPC (lipase C, hepatic type)
- APOB (apolipoprotein B)
- APOA1 (apolipoprotein A1)
- MOGAT3 (monoacylglycerol O-acyltransferase 3)
- CES1 (carboxylesterase 1)

Link: http://www.hmdb.ca/metabolites/HMDB52197
